microRNA set: positive regulation of cytosolic calcium ion concentration (GO:0007204)
Species: Rattus norvegicus
Database: miEAA, GO Annotations indirect mature

microRNAs (10):
- rno-miR-1-3p
- rno-miR-133a-3p
- rno-miR-141-3p
- rno-miR-155-5p
- rno-miR-203a-3p
- rno-miR-24-3p
- rno-miR-290
- rno-miR-34a-3p
- rno-miR-434-3p
- rno-miR-9a-5p
